ZNF334 (zinc finger protein 334)
Homo sapiens, ChEA3 tissue library, other lower GI

Content: genes co-expressed with the factor in samples of this tissue

Co-expressed genes (300):
ZNF711 CPSF6 ZDHHC17 CASD1 FUBP1 TIA1 DCAF16 XPO1 ZNF300 MBTD1 SLC25A36 INTS6L EPM2AIP1 GOPC ZNF354C SMARCAD1 TOP2B NHLRC3 DDX17 FBXO3 ZNF84 BCLAF1 RBM26 HECTD2 RCBTB2
ZNF24 ZFP62 SRSF10 EIF3E NUDT21 PTAR1 LEMD3 SMAD4 MIB1 NUP54 SMARCA5 FANCL TTC14 TMEM168 HS2ST1 ZNF12 SFPQ PTBP2 CGGBP1 IMPACT PCMTD2 ZBTB44 ZBTB41 ZNF181 FAR1
MATR3 DMTF1 CMTR2 CCDC14 ZBTB26 SF3B1 FBXO11 INPP5F MTX3 G3BP1 ARL5B RCHY1 AGL ABCA11P EFCAB7 ZNF117 NAP1L3 SRSF1 UBA5 G2E3 ZFP1 SAMTOR ZC3H11A UBE3A HLTF
APPL1 CCNJ SLC25A40 UBA6 HP1BP3 ZNF781 FGFR1OP2 BRWD3 USP1 TAS2R20 FMR1 RFX3 SPAST SEPTIN7 THOC1 RCOR3 POLI IREB2 TUBE1 TIGD7 ZNF180 WSB1 PDIK1L ADAM22 TAF5
NADK2 TRAPPC13 SP3 PRPF39 SMC6 ZNF770 GPBP1 DZIP3 PNRC2 GABPA FAM76B ELMOD2 ZNF17 SMAD5 ZNF326 RAD21 ZBTB33 RBAK SMIM13 ZNF780B BIRC2 ZNF510 FAM8A1 ZMYM1 NFYB
FIGNL1 CNOT6 CHIC1 YTHDC2 RANBP6 OGT C2CD5 POT1 AGPS ZNF204P NHLRC2 ZNF655 RNF139 STAG2 SOS1 PPP4R3B BMI1 HMGN1 RMP64 CEP85L IPO7 HDAC2 MBLAC2 CLK4 CPNE3
HFM1 CREBZF NAA30 UBXN7 RBM27 NEDD1 TRIM23 RNF138 TRUB1 FNBP1L GNPDA2 MSL2 MARCHF7 TMEM106B ZNF33A SPRED1 LANCL1 WDR36 FAM111A MANEA DCLRE1A ATF2 MYSM1 SPIN3 PUM2
CHML HAUS6 EXOC5 DCUN1D4 IQCB1 RBBP9 SMARCA1 PHF10 PGAP1 ZNF146 BRAF ZNF214 PAXBP1 B3GALNT1 ZNF624 CAPN7 TMEM123 CRBN ZNF732 HNRNPU SUV39H2 SNX13 ZNF112 ZNF33B COMMD2
NFYA STT3B TAF1A SNX14 BBS10 ZNF730 RNF146 ALG10B PRKD3 ZBTB11 RBBP4 MAP3K7 KCNA2 XPO4 SYNCRIP ZNF92 SIRT1 SLC25A46 LZTFL1 HNRNPLL ZRANB2 EML5 ETAA1 DNAJB14 TASOR
DNA2 DCUN1D1 PJA2 DCAF17 ZNF227 BIVM DDX6 ZNF441 C18orf54 DCP2 ZNF594 NUFIP2 QKI ATG4C AKAP11 ZNF443 MINDY3 USPL1 FASTKD2 IFT80 SRP9 TBL1XR1 ZFYVE16 PAN3 SLC30A9
PHF6 RAP2A VPS54 ZMYND11 LNPEP UBTD2 LTN1 AZIN1 ZMYM2 NOVA1 AC008914.1 DPY19L2P1 ZNF248 TNPO1 LRP6 DIPK2A MSANTD2 ZNF627 PCMTD1 TAS2R14 NEMP1 FRS2 FAM13B PPIP5K2 HNRNPK
ZNF644 ETNK1 GTF2A1 U2SURP LATS1 GPR180 ZBTB1 CAND1 CD46 ZNF207 SET ZFP28 KLHL9 GXYLT1 TENT2 RALGPS2 SENP6 LRRC40 ASF1A RPE PAIP1 ZNF420 N4BP2L2 OSBPL8 TRMT13
